PRKAG1 (Homo sapiens): relations recorded in MSigDB transcription factor motif sets

PRKAG1 has its expression controlled by ALX1; AR; ATP12A; BPTF; CDC5L; CEBPA; CEBPG; CRX; CUX1; E4F1; EGR1; EGR2; ELK1; ETS1; FOXA1; FOXI1; FOXJ1; FOXJ2; FOXL1; FOXM1; FOXO3; FOXO4; FOXQ1; GABPA; GABPB2.
PRKAG1 has its expression controlled by GATA1; GATA4; GFI1; HLF; HNF4A; HSF1; HSF2; IRF1; LEF1; LMO2; MAF; MECOM; MEF2A; MTF1; MYOD1; NF1; NFIL3; NKX2-1; NR3C1; PAX4; PITX2; POU1F1; POU2F1; POU3F2; PPARA.
PRKAG1 has its expression controlled by SMAD4; SP1; SP3; SPZ1; SRY; TBP; TCF12; TEF; TFCP2; TP53; TRAF4; VDR; VSX1; YY1; ZEB1; ZIC2.